Disease: neurodevelopmental disorder with dysmorphic facies and thin corpus callosum
Species: Homo sapiens
Database: GenCC gene-disease validity submissions
Identifier: MONDO:0859179

Genes (1):
- SUPT16H (SPT16 homolog, facilitates chromatin remodeling subunit): strong (autosomal dominant, Labcorp Genetics (formerly Invitae)) PMID:26834018 PMID:27519580; strong (autosomal dominant, PanelApp Australia) PMID:31924697; limited (autosomal dominant, G2P) PMID:31924697
